Organism: Homo sapiens
Source: Human Phenotype Ontology gene annotations
Further genes annotated only to more specific terms: 347

Genes with this phenotype in their diseases (11):
- AGGF1 (angiogenic factor with G-patch and FHA domains 1): Capillary-lymphatic-venous malformation with segmental distribution (ORPHA:90308, occasional)
- CD46 (CD46 molecule): HELLP syndrome (ORPHA:244242, very rare)
- CFH (complement factor H): HELLP syndrome (ORPHA:244242, very rare)
- CFI (complement factor I): HELLP syndrome (ORPHA:244242, very rare)
- COL3A1 (collagen type III alpha 1 chain): Vascular Ehlers-Danlos syndrome (ORPHA:286, frequent)
- HELLPAR (HELLP associated long non-coding RNA): HELLP syndrome (ORPHA:244242, very rare)
- IFNG (interferon gamma): Tuberous sclerosis complex (ORPHA:805, very rare)
- PIK3CA (phosphatidylinositol-4,5-bisphosphate 3-kinase catalytic subunit alpha): Capillary-lymphatic-venous malformation with segmental distribution (ORPHA:90308, occasional)
- TSC1 (TSC complex subunit 1): Tuberous sclerosis complex (ORPHA:805, very rare)
- TSC2 (TSC complex subunit 2): Tuberous sclerosis complex (ORPHA:805, very rare)
- WAS (WASP actin nucleation promoting factor): Wiskott-Aldrich syndrome (ORPHA:906, very frequent)

Phenotype: Internal hemorrhage
The presence of hemorrhage within the body.
Identifier: HP:0011029
Synonyms: Internal bleeding; Internal haemorrhage
Parent terms: is a Abnormal bleeding; is a Abnormality of blood circulation
Child terms with annotated genes: Intracranial hemorrhage (171); Gastrointestinal hemorrhage (170); Joint hemorrhage (18); Hemorrhage of the eye (53); Antepartum hemorrhage (1); Pulmonary hemorrhage (32); Muscle hemorrhage (1)
